# tRNA (guanine(26)-N2)-dimethyltransferase activity

Organism: Schizosaccharomyces pombe
Source: Gene Ontology annotations
Aspect: molecular function
Evidence codes: IBA biological aspect of ancestor; IDA direct assay; IEA electronic annotation; IMP mutant phenotype

Catalysis of the reaction:guanosine(26) in tRNA + 2 S-adenosyl-L-methionine = 2 H+ + N(2)-dimethylguanosine(26) in tRNA + 2 S-adenosyl-L-homocysteine.

Genes annotated directly (1):
- trm1 (tRNA (guanine-N2)-dimethyltransferase Trm1): enables, IMP PMID:10611485; IDA PMID:28977649; IDA (has input SPOM_SPATRNALEU.04; occurs in nucleus; part of tRNA processing) PMID:37805140; IDA (has input sup3; occurs in nucleus; part of tRNA processing) PMID:37805140; 8 more

Identifier: GO:0160104
Synonyms: tRNA (guanine(26)-N(2))-dimethyltransferase activity; tRNA (guanosine(26)-N(2))-dimethyltransferase activity; tRNA (m(2)2G26)dimethyltransferase
Parent terms: is a N-methyltransferase activity; is a tRNA (guanine) methyltransferase activity
